Organism: Homo sapiens
Source: Harmonizome dataset GeneRIF Biological Term Annotations
Set type: biological term
Association: gene-biological term associations from literature-supported statements describing functions of genes
Measurement: association by literature curation

Genes (15):
ACTB, ANOS1, CTR9, FGFR1, GNRH1, GNRHR, KISS1R, NCBP1, NCBP2, NELFA, NELFB, NELFCD, NELFE, NSMF, SLBP

Gene list: nelf
